Aplastic bone marrow
Homo sapiens, DisGeNET, all sources

UMLS: C1368107
Class: Disease or Syndrome

Score below 0.1, mostly text-mined (6):
CSF3 IL3 RAG2 SCT SRP72 NHEJ1
